tRNA (m1A) methyltransferase complex
Sus scrofa, Gene Ontology annotations

A protein complex involved in the catalysis of the formation of the modified nucleotide 1-methyladenosine (m1A) in tRNA. In yeast, it is a heterotetramer of two subunits, Gcd10p and Gcd14p, while in bacteria and archaea it is a homotetramer.

Identifier: GO:0031515
Parent terms: is a tRNA methyltransferase complex
Aspect: cellular component
Evidence codes: IBA biological aspect of ancestor; IEA electronic annotation

Genes annotated directly (3):
- TRMT61A (tRNA methyltransferase 61A): part of, IEA; IBA
- TRMT61B (tRNA methyltransferase 61B): part of, IEA; IBA
- TRMT6 (tRNA methyltransferase 6 non-catalytic subunit): part of, IEA; IBA
